Organism: Homo sapiens
Source: Enrichr library DisGeNET
Set type: genes associated with a disease
Resource: https://www.disgenet.org

Genes (20):
- ABCB6 (ATP binding cassette subfamily B member 6 (LAN blood group))
- CA12 (carbonic anhydrase 12)
- CUL3 (cullin 3)
- CYP11A1 (cytochrome P450 family 11 subfamily A member 1)
- CYP11B2 (cytochrome P450 family 11 subfamily B member 2)
- CYP17A1 (cytochrome P450 family 17 subfamily A member 1)
- HSD3B2 (hydroxy-delta-5-steroid dehydrogenase, 3 beta- and steroid delta-isomerase 2)
- INS (insulin)
- INVS (inversin)
- KLHL3 (kelch like family member 3)
- LPIN1 (lipin 1)
- NR3C2 (nuclear receptor subfamily 3 group C member 2)
- RYR1 (ryanodine receptor 1)
- SAMD9 (sterile alpha motif domain containing 9)
- SCN4A (sodium voltage-gated channel alpha subunit 4)
- SCNN1A (sodium channel epithelial 1 subunit alpha)
- SCNN1B (sodium channel epithelial 1 subunit beta)
- SCNN1G (sodium channel epithelial 1 subunit gamma)
- WNK1 (WNK lysine deficient protein kinase 1)
- WNK4 (WNK lysine deficient protein kinase 4)

Set: Hyperkalemia
